Organism: Canis lupus familiaris
Source: Gene Ontology annotations
Aspect: molecular function
Evidence codes: IEA electronic annotation

Genes annotated directly (3):
- PEX6 (peroxisomal biogenesis factor 6): enables, IEA
- PEX1 (peroxisomal biogenesis factor 1): enables, IEA
- ATP13A1 (ATPase 13A1): enables, IEA

GO term: membrane protein dislocase activity
The activity of removing a protein from a membrane, by binding to a transmembrane helical fragment of a tail-anchored protein and releasing it from the the hydrophobic region of one or both lipid bilayers. The reaction is driven by ATP hydrolysis.
Identifier: GO:0140567
Parent terms: is a protein carrier activity; is a ATP-dependent activity
